Infection of kidney
Homo sapiens, DisGeNET, all sources

UMLS: C0021313
Class: Disease or Syndrome

Score below 0.1, mostly text-mined (8):
AGT C5AR1 ACE GATA6 IRF3 MPL PKM SFTPD
